# NOP10

Organism: Homo sapiens
Source: Enrichr library huMAP
Set type: proteins that physically interact with the named protein or belong to its complex
Resource: http://proteincomplexes.org/

Genes (16):
- EEF1G (eukaryotic translation elongation factor 1 gamma)
- HADHA (hydroxyacyl-CoA dehydrogenase trifunctional multienzyme complex subunit alpha)
- PES1 (pescadillo ribosomal biogenesis factor 1)
- RPF2 (ribosome production factor 2 homolog)
- RPL11 (ribosomal protein L11)
- RPL13 (ribosomal protein L13)
- RPL14 (ribosomal protein L14)
- RPLP0 (ribosomal protein lateral stalk subunit P0)
- RPS15A (ribosomal protein S15a)
- RPS25 (ribosomal protein S25)
- RPS3 (ribosomal protein S3)
- RPS3A (ribosomal protein S3A)
- RPS4X (ribosomal protein S4 X-linked)
- RPS5 (ribosomal protein S5)
- RPS8 (ribosomal protein S8)
- YBX1 (Y-box binding protein 1)
